Phenazopyridine hydrochloride
Homo sapiens, DSigDB

Evidence: ChEMBL activity

Targets (2):
- HBB (hemoglobin subunit beta): Potency 15848.9 nM; Potency 19952.6 nM
- MAPT (microtubule associated protein tau): Potency 3981.1 nM
